Organism: Drosophila melanogaster
Source: FlyBase phenotype annotations (phenotypic class, or the anatomical structure affected)
Aspect: phenotypic class

Genes whose perturbation gives this phenotype (8):
- ade4 (ade4): ade4<1> (recessive) PMID:10757766
- bur (burgundy): bur<gua> (recessive) PMID:2864915
- gua1 (guanosine 1): gua1<1> (heat sensitive)
- H23-14: H23-14<44> PMID:10757766
- nuc1: nuc1<2> (recessive) PMID:822279; nuc1<1> (recessive) PMID:822279; nuc1<1> (maternal effect, recessive) PMID:822279; 1 more
- Paics (PAICS bifunctional enzyme): Paics<1> (recessive) PMID:10757766; Paics<2(25)> (recessive) PMID:10757766; Paics<2(7)> (recessive) PMID:10757766
- Pfas (Phosphoribosylformylglycinamidine synthase): Pfas<2> (recessive) PMID:2803228; Pfas<3> (recessive) PMID:2803228; Pfas<4> (recessive) PMID:2803228; 4 more
- r (rudimentary): r<3589> (recessive) PMID:825717; r<54c> (recessive) PMID:825717; r<3719> (recessive) PMID:825717; 10 more

Phenotype: auxotroph
A phenotype that is the inability to synthesize some organic compound that can be synthesized by wild-type animals, and that is required for normal growth and/or development.
Identifier: FBcv:0000383
Parent terms: is a phenotype
